microRNA set: clathrin-coated pit (GO:0005905)
Species: Rattus norvegicus
Database: miEAA, GO Annotations indirect mature

microRNAs (6):
rno-miR-1-3p, rno-miR-133a-3p, rno-miR-133b-3p, rno-miR-494-3p, rno-miR-98-5p, rno-miR-99a-5p
